Phenotype: scale
Organism: Danio rerio
Source: ZFIN single-gene phenotypes, by affected structure or process
Aspect: zebrafish anatomy
Dermal bone that is thin, flexible, and platelike, and that develops in overlapping skinfolds that cover the body and often the head of fish and the bases of the fins.
Identifier: ZFA:0000277
Synonyms: scales
Parent terms: is a anatomical entity; is a surface structure; part of dermal superficial region

Genes whose perturbation gives this phenotype (74):
- adgra2 (adhesion G protein-coupled receptor A2): (axon decreased amount) adgra2<s984/s984> ZDB-PUB-180724-2; (innervation decreased occurrence) adgra2<s984/s984> ZDB-PUB-180724-2
- asip1 (agouti signaling protein 1): (ventral region has extra parts of type melanocyte) asip1<iim08/iim08> ZDB-PUB-190308-8; (ventral region dorsalized) asip1<iim08/iim08> ZDB-PUB-190308-8; (ventral region has extra parts of type iridophore) asip1<iim08/iim08> ZDB-PUB-190308-8; 1 more
- b3galt6 (beta-1,3-galactosyltransferase 6): (anatomical margin mineralized) b3galt6<cmg20/cmg20> ZDB-PUB-201229-37
- celsr1a (cadherin EGF LAG seven-pass G-type receptor 1a): (spatial pattern) celsr1a<t31786/t31786> (TU) ZDB-PUB-200128-13
- chd7 (chromodomain helicase DNA binding protein 7): (osteoblast activation quality) chd7<iaf17/iaf17> ZDB-PUB-240314-5; (osteoclast active) chd7<iaf17/iaf17> ZDB-PUB-240314-5
- csf1ra (colony stimulating factor 1 receptor, a): (bone resorption decreased occurrence) csf1ra<mh5/mh5> (AB) ZDB-PUB-200115-2; (decreased amount) csf1ra<mh5/mh5> (AB) ZDB-PUB-200115-2; (absent) csf1ra<mh5/mh5> (AB) ZDB-PUB-200115-2
- csf1rb (colony stimulating factor 1 receptor, b): (absent) csf1rb<mh108/mh108> (AB) ZDB-PUB-200115-2; (bone resorption decreased occurrence) csf1rb<mh108/mh108> (AB) ZDB-PUB-200115-2
- dio2 (iodothyronine deiodinase 2): (negative regulation of dermatome development onset quality) dio2<vp42rc1/vp42rc1>; b1212Tg ZDB-PUB-210606-3; (increased amount) dio2<vp42rc1/vp42rc1>; b1212Tg ZDB-PUB-210606-3; (spatial pattern) dio2<vp42rc1/vp42rc1>; b1212Tg ZDB-PUB-210606-3
- eda (ectodysplasin A): (absent) eda<dt1261/dt1261>; la211Tg ZDB-PUB-180724-2; (decreased amount) eda<dt1261/+> (TL) ZDB-PUB-081008-12; (absent) eda<dt1261/dt1261>; la207Tg ZDB-PUB-180724-2; 2 more
- edar (ectodysplasin A receptor): (aplastic) edar<dt1248/dt1248> (TL) ZDB-PUB-081008-12; (decreased amount) edar<t0621/t0621> (TL) ZDB-PUB-081008-12; (decreased amount) edar<dt1248/+> (TL) ZDB-PUB-081008-12; 3 more
- elna (elastin a): (protruding) elna<sa12235/+> ZDB-PUB-230706-52; (protruding) elna<sa12235/sa12235> ZDB-PUB-230706-52
- erbb3b (erb-b2 receptor tyrosine kinase 3b): (innervation decreased occurrence) erbb3b<st48/st48> ZDB-PUB-180724-2; (axon decreased amount) erbb3b<st48/st48> ZDB-PUB-180724-2; (axon decreased amount) erbb3b<st48/st48>; la207Tg; y1Tg ZDB-PUB-180724-2; 2 more
- fgf20a (fibroblast growth factor 20a): (malformed) fgf20a<zp3/zp3> (AB) ZDB-PUB-140102-8
- fgfr1a (fibroblast growth factor receptor 1a): (decreased amount) fgfr1a<hu3264/+>; fgfr1a<t2227/+> ZDB-PUB-090914-35; (patchy) fgfr1a<hu3264/+>; fgfr1a<t2227/+> ZDB-PUB-090914-35; (decreased amount) fgfr1a<t2227/t2227> ZDB-PUB-090914-35; 6 more
- fgfr3 (fibroblast growth factor receptor 3): (mineralized) fgfr3<zf3388/zf3388> (AB) ZDB-PUB-200710-20; (decreased amount) fgfr3<zf3388/zf3388> (AB) ZDB-PUB-200710-20
- gdf6a (growth differentiation factor 6a): (Melanin increased area) gdf6a<s327/s327> ZDB-PUB-191226-14; (melanocyte increased amount) gdf6a<s327/s327> ZDB-PUB-191226-14; (melanocyte irregular spatial pattern) gdf6a<s327/s327> ZDB-PUB-191226-14
- gh1 (growth hormone 1): (spatial pattern) gh1<wp22e1/wp22e1>; b1212Tg ZDB-PUB-210606-3
- gpr137ba (G protein-coupled receptor 137Ba): (bone resorption increased occurrence) gpr137ba<mh107/mh107> ZDB-PUB-190608-10; (increased amount) gpr137ba<mh107/mh107> ZDB-PUB-190608-10; (tissue remodeling increased occurrence) gpr137ba<mh107/mh107> ZDB-PUB-190608-10; 2 more
- insra (insulin receptor a): (growth disrupted) insra<psi101/psi101> ZDB-PUB-180322-13
- kita (KIT proto-oncogene, receptor tyrosine kinase a): (melanocyte decreased amount) kita<b5/b5> ZDB-PUB-091215-35; (melanocyte decreased amount) kita<b134/b134> ZDB-PUB-160124-11
- lrp5 (low density lipoprotein receptor-related protein 5): (osteoclast active) lrp5<biu102/biu102> (AB) ZDB-PUB-220921-10; (bone mineralization decreased process quality) lrp5<biu102/biu102> (AB) ZDB-PUB-220921-10
- ltk (leukocyte receptor tyrosine kinase): (melanocyte increased amount) ltk<dtwc3/+> ZDB-PUB-160124-11; (iridophore increased amount) ltk<dtwc3/+> ZDB-PUB-160124-11; (iridophore increased amount) ltk<dtwc3/+>; ltk<j9s1/+> ZDB-PUB-160124-11; 2 more
- mafbb (v-maf avian musculoaponeurotic fibrosarcoma oncogene homolog Bb): (osteoclast increased distribution) mafbb<zf3556/zf3556> (AB) ZDB-PUB-210407-42; (osteoclast increased distribution) mafbb<zf3556/+> (AB) ZDB-PUB-210407-42
- prkcz (protein kinase C, zeta): (size) prkcz<dmh19/+> ZDB-PUB-170825-12; (spatial pattern) prkcz<dmh19/+> ZDB-PUB-170825-12
- thrab (thyroid hormone receptor alpha b): (spatial pattern) thrab<vp31rc1/vp31rc1>; b1212Tg ZDB-PUB-210606-3
- tpo (thyroid peroxidase): (decreased width) tpo<zf3605/zf3605> (TU) ZDB-PUB-220405-2
- tshba (thyroid stimulating hormone subunit beta a): (developmental process delayed) tshba<ihb570/ihb570> (AB) ZDB-PUB-210828-23
- twist2 (twist2): (disorganized) twist2<zf3440/zf3440> ZDB-PUB-210519-8; (tissue regeneration decreased process quality) twist2<zf3440/zf3440> ZDB-PUB-210519-8; (skin epidermis development decreased process quality) twist2<zf3440/zf3440> ZDB-PUB-210519-8; 1 more
- unm_mh18: (spatial pattern) unm_mh18<dmh18/dmh18> ZDB-PUB-170825-12; (size) unm_mh18<dmh18/dmh18> ZDB-PUB-170825-12; (size) unm_mh18<dmh18/+> ZDB-PUB-170825-12; 1 more
- unm_t301021: (malformed) unm_t301021<t301021> (TU) ZDB-PUB-060606-1
- unm_t30357: (spatial pattern) unm_t30357<t30357> (TU) ZDB-PUB-060606-1
- unm_t30358: (inverted) unm_t30358<t30358> (TU) ZDB-PUB-060606-1
- unm_t30434: (spatial pattern) unm_t30434<t30434> (TU) ZDB-PUB-060606-1
- unm_t30435: (orientation scale) unm_t30435<t30435> (TU) ZDB-PUB-060606-1
- unm_t30436: (spatial pattern) unm_t30436<t30436> (TU) ZDB-PUB-060606-1
- unm_t30439: (decreased size) unm_t30439<t30439> (TU) ZDB-PUB-060606-1
- unm_t30452: (circular) unm_t30452<t30452> (TU) ZDB-PUB-060606-1
- unm_t30454: (inverted) unm_t30454<t30454> (TU) ZDB-PUB-060606-1
- unm_t30455: (circular) unm_t30455<t30455> (TU) ZDB-PUB-060606-1
- unm_t30531: (circular) unm_t30531<t30531> (TU) ZDB-PUB-060606-1
- unm_t30532: (circular) unm_t30532<t30532> (TU) ZDB-PUB-060606-1
- unm_t30535: (circular) unm_t30535<t30535> (TU) ZDB-PUB-060606-1
- unm_t30536: (malformed) unm_t30536<t30536> (TU) ZDB-PUB-060606-1
- unm_t30606: (shape) unm_t30606<t30606> (TU) ZDB-PUB-060606-1
- unm_t30610: (shape) unm_t30610<t30610> (TU) ZDB-PUB-060606-1
- unm_t30622: (orientation scale) unm_t30622<t30622> (TU) ZDB-PUB-060606-1
- unm_t30623: (spatial pattern) unm_t30623<t30623> (TU) ZDB-PUB-060606-1
- unm_t30624: (shape) unm_t30624<t30624> (TU) ZDB-PUB-060606-1
- unm_t30626: (spatial pattern) unm_t30626<t30626> (TU) ZDB-PUB-060606-1
- unm_t30631: (malformed) unm_t30631<t30631> (TU) ZDB-PUB-060606-1
- unm_t30722: (circular) unm_t30722<t30722> (TU) ZDB-PUB-060606-1
- unm_t30723: (circular) unm_t30723<t30723> (TU) ZDB-PUB-060606-1
- unm_t30725: (circular) unm_t30725<t30725> (TU) ZDB-PUB-060606-1
- unm_t30729: (size) unm_t30729<t30729> (TU) ZDB-PUB-060606-1
- unm_t30730: (inverted) unm_t30730<t30730> (TU) ZDB-PUB-060606-1
- unm_t30731: (size) unm_t30731<t30731> (TU) ZDB-PUB-060606-1
- unm_t30732: (shape) unm_t30732<t30732> (TU) ZDB-PUB-060606-1
- unm_t30736: (spatial pattern) unm_t30736<t30736> (TU) ZDB-PUB-060606-1
- unm_t30738: (shape) unm_t30738<t30738> (TU) ZDB-PUB-060606-1
- unm_t30740: (shape) unm_t30740<t30740> (TU) ZDB-PUB-060606-1
- unm_t30753: (decreased size) unm_t30753<t30753> (TU) ZDB-PUB-060606-1
- unm_t30754: (decreased size) unm_t30754<t30754> (TU) ZDB-PUB-060606-1
- unm_t30780: (malformed) unm_t30780<t30780> (TU) ZDB-PUB-060606-1
- unm_t30781: (decreased amount) unm_t30781<t30781> (TU) ZDB-PUB-060606-1
- unm_t30839: (spatial pattern) unm_t30839<t30839> (TU) ZDB-PUB-060606-1
- unm_t30955: (orientation scale) unm_t30955<t30955> (TU) ZDB-PUB-060606-1
- unm_t31022: (occurrence) unm_t31022<t31022> (TU) ZDB-PUB-060606-1
- unm_t31144: (circular) unm_t31144<t31144> (TU) ZDB-PUB-060606-1
- unm_t31246: (irregular spatial pattern) unm_t31246<t31246> (TU) ZDB-PUB-060606-1
- unm_t31248: (circular) unm_t31248<t31248> (TU) ZDB-PUB-060606-1
- unm_t31273: (absent) unm_t31273<t31273> (TU) ZDB-PUB-060606-1
- unm_t31393: (circular) unm_t31393<t31393> (TU) ZDB-PUB-060606-1
- unm_t31534: (decreased amount) unm_t31534<t31534> (TU) ZDB-PUB-060606-1
- waslb (WASP like actin nucleation promoting factor b): (size) waslb<dmh22/dmh22> ZDB-PUB-170825-12; (spatial pattern) waslb<dmh22/+> ZDB-PUB-170825-12; (size) waslb<dmh22/+> ZDB-PUB-170825-12; 1 more
